GO term: spontaneous neurotransmitter secretion
Species: Macaca mulatta
Database: Gene Ontology annotations
Description: Neurotransmitter secretion that occurs in the absence of the action of a secretagogue or a presynaptic action potential.
Identifier: GO:0061669
Synonyms: stimulus-independent neurotransmitter secretion
Parent terms: is a neurotransmitter secretion; part of spontaneous synaptic transmission
Aspect: biological process
Evidence codes: IEA electronic annotation

Genes annotated directly (1):
- STX1B (syntaxin 1B): involved in, IEA
